Relations of Homo sapiens KLRG1 in MSigDB transcription factor motif sets, through Pathway Commons

KLRG1 has its expression controlled by ETS2; FOXO4; POU6F1.